GO term: dopamine beta-monooxygenase activity
Species: Canis lupus familiaris
Database: Gene Ontology annotations
Description: Catalysis of the reaction: L-ascorbate + dopamine + O2 = (R)-noradrenaline + dehydroascorbate + H2O.
Identifier: GO:0004500
Synonyms: dopamine b-hydroxylase activity
Parent terms: is a oxidoreductase activity, acting on paired donors, with incorporation or reduction of molecular oxygen, reduced ascorbate as one donor, and incorporation of one atom of oxygen
Aspect: molecular function
Evidence codes: IBA biological aspect of ancestor; IEA electronic annotation; ISS sequence or structural similarity

Genes annotated directly (3):
- DBH (dopamine beta-hydroxylase): enables, IEA; IBA; ISS
- MOXD1 (monooxygenase DBH like 1): enables, IEA
- MOXD2 (monooxygenase DBH like 2): enables, IEA
